Organism: Homo sapiens
Source: Harmonizome dataset CCLE Cell Line Gene CNV Profiles
Set type: cell line
Association: gene-cell line associations by copy number variation of gene across cell lines
Measurement: copy number variation by microarray

High copy number (77):
GLB1L2, GLT8D2, GABRA3, RNASE2CP, RNASE3, MIR4697, IGSF9B, HYLS1, DDX25, PUS3, PATE4, STT3A, FEZ1, PATE3, ACRV1, PATE2, CHEK1, EI24, PATE1, CDON, KIRREL3-AS2, ESAM, VSIG2, MSANTD2, NRGN,
RPUSD4, GSEC, SIRAL1, SRPRA, DCPS, TIRAP, FOXRED1, ROBO4, ROBO3, TMEM218, HEPN1, HEPACAM, CCDC15, SNX19, SPATA19, SENCR, FLI1, KCNJ5-AS1, KCNJ1, KCNJ5, TP53AIP1, ARHGAP32, KIRREL3-AS3, MIR3167, ACAD8,
THYN1, LOC100128239, JAM3, NCAPD3, PKNOX2, ST3GAL4, NFRKB, TMEM45B, APLP2, ADAMTS15, ST14, PRDM10-DT, BARX2, ADAMTS8, ZBTB44, VPS26B, SLC37A2, PRDM10, GLB1L3, KIRREL3, B3GAT1, B3GAT1-DT, ETS1, SLC2A3, SLC2A14,
OPCML, MCU

Low copy number (469):
SND1 CADPS LOC100506393 NINJ2 SMS B4GALNT3 SAT2 FXR2 SHBG ATP1B2 DNAJC25 DNAJC25-GNG10 LOC100287792 TTI1 VSTM2L CHST8 SACK1D DHX35 SNORA71D SNORA71C SNHG11 SNORA60 SNHG17 SNORA71E SNORA71A
SNORA71B KIAA1755 ADIG RALGAPB MROH8 BPI TGM2 RPRD1B LINC00489 RPN2 LOC339568 SLC32A1 ACTR5 PPP1R16B MANBAL GHRH NNAT BLCAP TOX2 MAFB LPIN3 EMILIN3 PLCG1 L3MBTL1 GTSF1L
MYBL2 VCX2 LINC01555 CTNNBL1 LBP SAMHD1 IFNA7 IFNA10 TMPRSS11E SRC TOP1 ZHX3 SRSF6 IFT52 IFNA4 EYA2 ARHGAP40 MTCL2 TLDC2 MYO19 FOCAD IFNA21 EPHA6 HACD4 GMEB2
RBL1 SASS6 FBP1 FBP2 MIRLET7A1 MIRLET7F1 MIRLET7D SLC71A2 LINC02603 NUTM2F MIR4291 BARX1 PTPDC1 NINJ1 FAM120AOS IFNB1 IFNW1 LOC100128361 ANKRD19P SNORA84 MIR3651 BICD2 LINC00475 NOL8 FGD3
OGN TP53 LOC100132077 ZNF169 MIR7-1 HNRNPK QNG1 SLC28A3 OMD FAM120A2P LOC100128076 IPPK SUSD3 ASPN IFNA16 SPATA31D4 SPATA31D5P RMI1 GKAP1 ISCA1 TUT7 IDNK UBQLN1 FAM120A WNK2
PHF2 LOC100506834 GAS1 ZNF484 KIF27 KATNAL1 SPATA31D3 SPATA31D1 GADD45G MIR4289 LOC286238 S1PR3 SGK2 TLE1 NAA35 MIR4290 CKS2 MIR3153 LOC494127 LINC02872 NFIL3 SPATA31C2 LOC100129316 CDK20 SPTLC1
MIR4670 CTSLP8 LOC392364 SPATA31E1 LINC01501 GOLM1 RASEF LOC286370 CTSL SECISBP2 ROR2 AUH MIR3910-1 MIR3910-2 ECM2 IFNA17 CTSL3P LOC389765 NXNL2 PSG2 KDM5A DMRTA1 LOC440173 CENPP DERA
SERPINB1 DIRAS2 LOC728730 POTEF UNQ6494 TP63 TLE4 MAP4K3 PTPN14 FAM110C CCDC77 RERGL SLC6A13 SHC3 MIR3974 CAPZA3 PLCZ1 ERP27 IFNA5 SMCO3 H4C16 WBP11 H2AJ SKP1P2 STRAP
EPS8 CHL1 WRNIP1 SEMA4D SPIN1 MIR548AU C9orf153 RPSAP9 RFK NTRK2 LINC01600 VPS13A-AS1 CEP78 IFNA14 FOXB2 PCA3 PLEKHA5 ART4 ARHGDIB C12orf60 LINC01239 FOXC1 PSAT1 KLHL9 C9orf40
CARNMT1 AGTPBP1 HMGB1 ASTN2-AS1 IRF4 GUCY2C PDE6H MGP LMO3 MGST1 RERG IFNA6 TRPM6 IFNA13 IFNA2 HUS1B VPS13A IARS1 AEBP2 PIK3C2G RSPO4 PLBD1 ATF7IP PAPPA CHD6
CARD19 FOXQ1 FOXF2 ZFAND5 ALDH1A1 FLJ20518 FAT2 RORB NMRK1 MIR204 IFNA22P PTPRO SLCO1C1 GDA GNAQ CFAP95-DT MAMDC2-AS1 FAM234B PTAR1 RAB28 LOC574538 LINC01559 C9orf57 SLCO1B7 SMC5-DT
CEMIP2 GSG1 ALOX15 ANXA1 PIMREG AIPL1 VMO1 PLD2 C17orf107 PSMB6 GLTPD2 MINK1 CHRNE TM4SF5 OSTF1 SLC25A11 GP1BA RNF167 SPAG7 INCA1 CAMTA2 PFN1 ENO3 SLC52A1 FRMD3
KIF1C EXOC2 GNA14 DYM GMDS-DT KLF9 SMC5 PRUNE2 ABHD17B C9orf85 IFNA8 EMP1 SLCO1B3 ZNF594 USP6 ZNF232 IFNA1 RPAIN LOC728392 DERL2 MIS12 C1QBP RABEP1 ZMYND15 CXCL16
MED11 ARRB2 MIR31 ALOX15P1 MIR4520-1 MIR4520-2 C17orf100 SLC13A5 CFAP95 PELP1 IFNE PITPNM3 KIAA0753 TXNDC17 MED31 PGM5-AS1 PABIR1 TMEM252 SCAP WSCD1 NUP88 SHQ1 CHAT SLCO1B1 GPR27
PROK2 PRKACG STARD13-AS CCNA1 SERTM1 XAF1 RFXAP EXOSC8 ALG5 SCIMP ZFP3 MICOS10P1 N4BP2L2-IT2 PGM5 NLRP1 GXYLT2 LINC00423 MAB21L1 FBXO39 POU1F1 CHMP2B MIR4795 ENTREP1 BANCR RFC3
MYLK4 LINC00870 MIR497HG BACC1 LOC100506713 RNASEK MIR195 RNASEK-C17orf49 CLEC10A BCL6B SLC16A11 SLC16A13 ALOX12 MIR497 ASGR2 PABPC3 CCDC169 PDE3A PLSCR3 MIR324 ACADVL ELP5 CTDNEP1 SLC2A4 CLDN7
PHF23 DVL2 GABARAP ALOX12P2 LOC100130950 ASGR1 YBX2 N4BP2L2 SNTN MTG1 NLGN2 TMEM256-PLSCR3 TMEM256 KL HTR1F CCNE1 SOHLH2 PSMD6-AS2 PSMD6 SPART-AS1 TNFSF13 TNFSF12-TNFSF13 TNFSF12 POSTN SPART
VGLL3 PRICKLE2-AS3 PRICKLE2-AS2 PRICKLE2-AS1 LINC00994 CSNK1A1L TNK1 SUPT20H NEURL4 ACAP1 EIF5A GPS2 SLC35G6 POLR2A DLG4 TEKT1 MTAP GCNT1 EBLN2 CHRNB1 SPEM2 SPEM1 TMEM102 FGF11 CACNA1D
LINC00547 LRMDA CCDC169-SOHLH2 ZBTB4 MIR1284 EIF4E3 TMEM95 C3orf49 THOC7 PRICKLE2 LINC00548 LINC00332 UFM1 CIMAP1B NHLRC3 MIR4305 ZNF654 C3orf38 LOC285768

Gene list: CMK86
Acute megakaryoblastic leukemia cell line. (BRENDA Tissue and Enzyme Source Ontology, BTO_0004960)
